# embryonic ventral nerve cord

Organism: Drosophila melanogaster
Source: FlyBase phenotype annotations (phenotypic class, or the anatomical structure affected)

The developing ventral nerve cord of the embryo.

Genes whose perturbation gives this phenotype (14):
- arm (armadillo): arm<4> PMID:9635189
- Delta (delta): Delta<7> PMID:35381219
- fra::robo3: fra::robo3<robo3FraIg1> PMID:39909366
- fu (fused): fu<10C> (maternal effect) PMID:3928800
- fzy (fizzy): fzy<unspecified>
- hth (homothorax): hth<Meis1-P2> PMID:9463350
- mat(3)3 (maternal lethal 3): mat(3)3<1> (heat sensitive) PMID:805069
- olf413 (olf413): olf413<SG1.1> PMID:38326892; olf413<MI02014-TG4.0> PMID:38326892
- rho (rhomboid): rho<7M43>
- robo1 (roundabout 1): robo1<1> PMID:40609949
- robo3 (roundabout 3): robo3<robo3ΔIg1> PMID:39909366; robo3<1> PMID:39909366; robo3<Δ> PMID:39909366; 1 more
- S (Star): S<unspecified>
- spi (spitz): spi<unspecified>
- zfh2 (Zn finger homeodomain 2): zfh2<vii-2> PMID:33705738

Further genes annotated to more specific terms (20):
- Abl (Abl tyrosine kinase)
- CadN (Cadherin-N)
- dap (dacapo)
- en (engrailed)
- fand (fandango)
- foi (fear-of-intimacy)
- gcm (glial cells missing)
- Hem (HEM-protein)
- htl (heartless)
- mam (mastermind)
- N (Notch)
- PlexB (Plexin B)
- pnt (pointed)
- pros (prospero)
- repo (reversed polarity)
- robo2 (roundabout 2)
- Sgf11 (SAGA associated factor 11kDa)
- sim (single-minded)
- Unc-115a (Uncoordinated 115a)
- Wnt5 (Wnt oncogene analog 5)

Identifier: FBbt:00001082
Synonyms: embryonic ventral nervous system
Parent terms: is a ventral nerve cord; part of presumptive embryonic/larval central nervous system
Child terms with annotated genes: embryonic VNC neuromere (7); embryonic longitudinal glial cell (13); embryonic posterior midline glial cell (1); embryonic midline of ventral nerve cord (3)
